Organism: Mus musculus
Source: miEAA, miRPathDB GO Biological process mature

microRNAs (12):
mmu-miR-449a-5p mmu-miR-449c-5p mmu-miR-23b-3p mmu-miR-23a-3p mmu-miR-582-5p mmu-miR-135a-5p mmu-miR-449b mmu-miR-135b-5p mmu-miR-34c-5p mmu-miR-532-5p mmu-miR-511-5p mmu-miR-211-5p

microRNA set: ventricular trabecula myocardium morphogenesis
